Organism: Xenopus tropicalis
Source: Gene Ontology annotations
Aspect: cellular component
Evidence codes: IBA biological aspect of ancestor

Genes annotated directly (1):
- prph (peripherin): is active in, IBA

GO term: type III intermediate filament
A type of intermediate filament, typically made up of one or more of the proteins vimentin, desmin, glial fibrillary acidic protein (GFAP), and peripherin. Unlike the keratins, the type III proteins can form both homo- and heteropolymeric IF filaments.
Identifier: GO:0045098
Parent terms: is a intermediate filament
